PMC3321097-NIHMS352075-supplement-2.xlsx-Summary Table-Panomics Up Or Down
Homo sapiens, Enrichr library Rummagene signatures

Study: PMC3321097
Set type: gene sets mined from supplementary tables of open-access papers
Resource: https://rummagene.com/

Labelled up (24):
CEBPZ FOS FOSB FOSL1 FOSL2 GATA4 HMBS HNF4A JUNB MAX NFYA NR2F1 NRF1 PAX1 PAX2 REPIN1 RREB1 SPIC ST18 STAT3 THRA THRB TP53 WT1
